# ZNF449 (zinc finger protein 449) (part 3 of 3)

Organism: Homo sapiens
Source: GTRD 20.06
Method: at least one ChIP-seq meta-cluster of the factor in the promoter, -1000 to +100 bp from the transcription start site

Bound genes, continued:
NAA40, NAALADL2, NACA, NACC2, NADK2, NADSYN1, NAGK, NAGLU, NARF, NAT10, NAT2, NAV2-AS4, NBPF1, NBPF15, NBPF19, NBPF9, NCAM1, NCAM1-AS2, NCAM2, NCAPD3, NCAPG2, NCAPH2, NCKAP5L, NCOA5LP, NCOR1,
NCOR2, NCSTNP1, NDE1, NDP-AS1, NDST1, NDST2, NDUFA12, NDUFA9, NDUFAF4, NDUFAF5, NDUFAF6, NDUFB8P1, NDUFB9, NDUFC1, NDUFC2, NDUFC2-KCTD14, NDUFS2, NDUFV2, NDUFV3, NEAT1, NEBL, NECAB1, NEDD4L, NEK11, NEK4,
NEK7, NELFA, NELFCD, NELFE, NEMF, NEMP2, NEMP2-DT, NENFP1, NEO1, NEPRO-AS1, NET1, NEUROD2, NEUROG1, NF1, NF1P6, NF1P8, NFASC, NFAT5, NFATC2IP, NFATC3, NFATC4, NFE2L1, NFE2L1-DT, NFE2L2, NFE4,
NFIA, NFKB1, NFKB2, NFKBIB, NHEJ1, NHSL1, NIBAN1, NIBAN2, NIBAN3, NICN1, NICOL1, NID1, NIFKP8, NIN, NIPA2, NIPBL, NIT1, NKAPP1, NKTR, NKX3-2, NLGN1, NLGN1-AS1, NLGN2, NLK, NLRC5,
NLRX1, NME1, NME1-NME2, NME2, NME4, NME7, NME9, NMNAT1, NMRAL1, NOC3L, NOC4L, NOD2, NOL11, NOL3, NOL4, NOL9, NONO, NOP10, NOP2, NOP53, NOP56, NOSIP, NOTCH1, NPAS3, NPC1,
NPC2, NPHS1, NPM1, NPNT, NR1H3, NR2C2, NR2F1, NR3C1, NR3C2, NR4A1, NR4A1AS, NRCAM, NRDC, NRDE2, NREP-AS1, NRG4, NRK, NRN1, NRP1, NSA2, NSD2, NSD3, NSG1, NSMCE2, NSUN2,
NSUN4, NT5DC1, NT5DC3, NTAQ1, NTMT1, NTN4, NTPCR, NTRK1, NTRK2, NUBPL, NUDC, NUDCD1, NUDCD3, NUDT1, NUDT21, NUDT4, NUF2, NUFIP2, NUP155, NUP160, NUP205, NUP214, NUP54, NUP88, NUP93,
NUPR1, NUTF2, NUTF2P6, NUTM1, NVL, NXF1, NXN, NXT2, OAT, OCEL1, OCLM, ODAD4, ODC1, ODF2L, OFD1, OGFOD3, OGG1, OGT, OIP5-AS1, OLFM1, OLFM3, OLFML3, OLIG1, OPN3, OPTN,
OR10J9P, OR10T1P, OR11H6, OR13A1, OR1AA1P, OR2J2, OR3A1, OR4C3, OR4C4P, OR4D2, OR4K1, OR4K15, OR51I2, OR52E1, OR52N3P, OR56B3P, OR5M5P, OR6C5P, OR6C69P, OR6K2, OR7K1P, OR9L1P, ORC1, ORC4, OSBP2,
OSBPL10, OSBPL6, OSCP1, OSGEP, OSGEPL1, OSGEPL1-AS1, OSTCP1, OTUD3, OTULIN, OTULIN-DT, OVOL2, OVOS2P, OXR1, OXTR, P2RX2, P4HA1, P4HB, P4HTM, PABPC4, PAFAH1B1, PAFAH1B3, PAFAH2, PAG1, PAIP1, PAIP2,
PAIP2B, PAK1, PAK1IP1, PALM3, PALS1, PAM, PAN2, PANK1-AS1, PANX1, PAPOLA, PAPSS1, PAPSS2, PARD6G, PARK7, PARL, PARN, PARP1, PARP12, PARP14, PARP16, PARP6, PARPBP, PASK, PAWR, PAXBP1,
PAXBP1-AS1, PBK, PBX1, PBX1-AS1, PCBP1-AS1, PCBP2, PCBP3, PCCA, PCDH1, PCDH17, PCDH9, PCDHB18P, PCDHGA8, PCGF5, PCM1, PCMT1, PCMTD2, PCNP, PCNX2, PCOLCE2, PCSK1, PCSK1N, PCSK6-AS1, PCSK7, PCTP,
PCYT1A, PCYT2, PDCD11, PDCD2, PDCD4, PDCD5, PDE11A, PDE1B, PDE3A, PDE3B, PDE4B, PDE4D, PDE4D-AS1, PDE6D, PDE7B, PDE8A, PDGFC, PDHA1, PDIA5, PDK2, PDK3, PDLIM1, PDLIM5, PDLIM7, PDPR2P,
PDSS1, PDSS2, PDXDC1, PDXDC2P-NPIPB14P, PDXK, PDZD2, PDZD4, PDZPH1P, PDZRN3-AS1, PDZRN4, PEAK1, PEBP4-AS1, PEDS1, PEDS1-UBE2V1, PEPD, PER1, PES1, PET100, PEX13, PEX2, PEX3, PFDN2, PFKP, PGAM4, PGBD2,
PGBD5, PGC, PGF, PGM2, PGM3, PHB1, PHC2, PHF1, PHF10, PHF12, PHF19, PHF20, PHF21A, PHGDH, PHIP, PHLDA1, PHLDA1-AS1, PHLDA3, PHLDB1, PHLDB2, PHOSPHO2, PHTF1, PHTF2, PIAS4, PICART1,
PIERCE1, PIERCE2, PIEZO1, PIEZO2, PIGH, PIGV, PIGW, PIH1D1, PIK3C2B, PIK3C3, PIK3CB, PIK3R4, PIM1, PIN4, PIP4P1, PIP5K1A, PIP5K1B, PISD, PITPNA-AS1, PITPNB, PITPNM2, PITRM1, PITX1, PIWIL2, PJA2,
PKD1, PKD1L2, PKHD1-AS1, PKM, PKN3, PKP4-AS1, PLAA, PLAAT3, PLAC8L1, PLAU, PLAUR, PLCB2, PLCL2, PLD1, PLD2, PLD6, PLEC, PLEK2, PLEKHA2, PLEKHA5, PLEKHA7, PLEKHA8, PLEKHF1, PLEKHG1, PLEKHG2,
PLEKHG3, PLEKHG4, PLEKHG4B, PLEKHG5, PLEKHH1, PLK2, PLLP, PLOD2, PLP1, PLPP4, PLPPR1, PLS1, PLSCR5-AS1, PLXDC1, PLXDC2, PLXNB3, PML, PMP22, PMPCA, PMS1, PNISR, PNMA2, PNN-AS1, PNO1, PNP,
POC1B-GALNT4, PODXL, POGZ, POLA1, POLB, POLD1, POLD2, POLD3, POLE2, POLG, POLH, POLK, POLL, POLR1C, POLR3A, POLR3C, POLR3E, POLR3F, POLR3G, POLR3GL, POMGNT1, PON2, POP5, POPDC3, POT1,
POTEA, POU4F2, POU5F1, PPAN, PPAN-P2RY11, PPATP2, PPCS, PPDPF, PPEF1, PPFIA2, PPFIA2-AS2, PPHLN1, PPIA, PPIAP51, PPIAP52, PPIL2, PPIP5K2, PPM1D, PPM1G, PPM1H, PPME1, PPP1CA, PPP1CC, PPP1R12A, PPP1R15B,
PPP1R27, PPP1R36, PPP1R37, PPP1R8, PPP3CC, PPP3R1, PPP4R1, PPP4R3A, PPP6R1, PPT2, PPT2-EGFL8, PPTC7, PRAMEF1, PRB3, PRC1, PRCD, PRCP, PRDM1, PRDM2, PRDX2, PRECSIT, PRELID3A, PRICKLE2-AS3, PRIM2, PRIMA1,
PRKAB1, PRKAG1, PRKAG2, PRKCA, PRKCD, PRKCH, PRKD3, PRKD3-DT, PRKG2, PRKN, PRKRIP1, PRMT5, PRMT7, PROM1, PROX1-AS1, PRP4K, PRPF18, PRPF38B, PRPF40A, PRPH, PRPS1, PRPSAP1, PRPSAP2, PRR11, PRR4,
PRR7, PRRC1, PRRC2B, PRRG1, PRRT1, PRRT2, PRSS12, PRSS16, PRSS27, PRSS36, PRUNE2, PRXL2A, PSCA, PSD3, PSG4, PSIP1, PSMA1, PSMA6, PSMB2, PSMB8-AS1, PSMB9, PSMC2, PSMC4, PSMC6, PSMD12,
PSMD2, PSMD3, PSMD6, PSMD6-AS1, PSMD9, PSME1, PSME2, PSME4, PSMF1, PSORS1C1, PSRC1, PSTK, PTCD1, PTDSS1, PTGES3, PTGS2, PTH2, PTK2, PTK2B, PTPDC1, PTPN1, PTPN2, PTPN21, PTPN7, PTPN9,
PTPRA, PTPRJ, PTPRK, PTPRN, PTPRO, PUF60, PUM1, PURA, PURPL, PUS10, PUS7, PUSL1, PVT1, PXN, PXT1, PYCR2, PYCR3, PYM1, PYROXD1, PYY2, PZP, QTRT1, R3HDM1, R3HDM2, RAB11A,
RAB11FIP5, RAB1B, RAB21, RAB27A, RAB2A, RAB30, RAB30-DT, RAB31, RAB32, RAB33B-AS1, RAB34, RAB38, RAB3C, RAB40B, RAB43, RAB4A, RAB4A-AS1, RAB5IF, RAB6C, RABAC1, RABEP2, RABEPK, RABGAP1L, RABGAP1L-AS1, RABGEF1P1,
RACGAP1, RAD1, RAD17, RAD18, RAD23A, RAD51AP1, RAD51AP2, RAD51B, RAD51C, RAD52, RAD54B, RAD54L, RAET1E-AS1, RAET1G, RAF1, RALBP1, RALGDS, RALGPS2, RALYL, RAN, RANBP17, RANBP3, RAPGEF6, RAPGEFL1, RASD1,
RASGEF1B, RASGRP3, RASL10A, RASSF4, RASSF8, RASSF8-AS1, RASSF9, RAVER2, RB1, RBBP5, RBBP8, RBBP9, RBFOX2, RBIS, RBM12, RBM12B, RBM12B-DT, RBM15, RBM15-AS1, RBM23, RBM27, RBM27-POU4F3, RBM28, RBM33, RBM39,
RBM41, RBM42, RBMS2, RBMX2, RBMXL1, RBPMS, RBPMS-AS1, RC3H1, RCAN1, RCAN2, RCAN2-DT, RCC1, RCC2, RCOR1, RCOR3, RDH13, RDM1, RDX, REEP2, REEP3, REEP4, REEP5, REG4, RELA, RELB,
RELL1, REPS1, RERE, RERG, RESF1, RESP18, RETREG3, REXO1, REXO2, REXO4, REXO5, RFESD, RFPL3S, RFTN1, RFX5, RGL1, RGMA, RGMB, RGMB-AS1, RGS10, RGS12, RGS2, RGS3, RGS5, RGS6,
RHBDF1, RHBDF2, RHEB, RHOA, RHOBTB1, RHPN2, RICTOR, RILP, RIMOC1, RIMS1, RINT1, RIOK1, RIOX1, RIPOR1, RIPOR2, RIT1, RLIG1, RMND5B, RMP64, RMST, RN7SKP100, RN7SKP107, RN7SKP122, RN7SKP136, RN7SKP142,
RN7SKP241, RN7SKP260, RN7SKP265, RN7SKP298, RN7SKP81, RN7SL117P, RN7SL15P, RN7SL183P, RN7SL2, RN7SL202P, RN7SL234P, RN7SL299P, RN7SL300P, RN7SL305P, RN7SL308P, RN7SL346P, RN7SL397P, RN7SL403P, RN7SL42P, RN7SL503P, RN7SL523P, RN7SL525P, RN7SL553P, RN7SL569P, RN7SL604P,
RN7SL684P, RN7SL697P, RN7SL69P, RN7SL743P, RN7SL749P, RN7SL801P, RN7SL846P, RNA5SP112, RNA5SP115, RNA5SP126, RNA5SP217, RNA5SP236, RNA5SP239, RNA5SP259, RNA5SP264, RNA5SP27, RNA5SP364, RNA5SP380, RNA5SP382, RNA5SP396, RNA5SP446, RNA5SP474, RNA5SP480, RNA5SP494, RNA5SP515,
RNA5SP79, RNASE4, RNF11, RNF113A, RNF121, RNF123, RNF130, RNF135, RNF141, RNF145, RNF150, RNF183, RNF207, RNF214, RNF215, RNF217, RNF217-AS1, RNF220, RNF24, RNF44, RNH1, RNMT, RNPS1, RNU1-140P, RNU1-75P,
RNU11, RNU2-12P, RNU2-13P, RNU2-2, RNU2-24P, RNU4-60P, RNU4-85P, RNU4ATAC2P, RNU4ATAC3P, RNU5A-1, RNU5A-4P, RNU5B-1, RNU5D-1, RNU5D-2P, RNU6-1001P, RNU6-1008P, RNU6-1013P, RNU6-1108P, RNU6-1113P, RNU6-1138P, RNU6-1187P, RNU6-1209P, RNU6-1248P, RNU6-1262P, RNU6-1283P,
RNU6-129P, RNU6-1305P, RNU6-1311P, RNU6-133P, RNU6-142P, RNU6-183P, RNU6-185P, RNU6-2, RNU6-203P, RNU6-215P, RNU6-21P, RNU6-222P, RNU6-243P, RNU6-245P, RNU6-251P, RNU6-253P, RNU6-263P, RNU6-306P, RNU6-30P, RNU6-33P, RNU6-394P, RNU6-3P, RNU6-41P, RNU6-44P, RNU6-461P,
RNU6-481P, RNU6-484P, RNU6-492P, RNU6-591P, RNU6-596P, RNU6-622P, RNU6-623P, RNU6-645P, RNU6-646P, RNU6-654P, RNU6-65P, RNU6-677P, RNU6-696P, RNU6-725P, RNU6-74P, RNU6-784P, RNU6-796P, RNU6-799P, RNU6-807P, RNU6-827P, RNU6-889P, RNU6-896P, RNU6-919P, RNU6-967P, RNU6-968P,
RNU6-988P, RNU6ATAC28P, RNU7-1, RNU7-120P, RNU7-12P, RNU7-59P, RNU7-65P, RNU7-68P, RNU7-71P, RNU7-97P, RNVU1-2, RNY3, RNY3P3, RNY4P37, ROS1, RP2, RPA1, RPA2, RPAP2, RPE65, RPF1, RPGR, RPGRIP1, RPH3A, RPL10AP6,
RPL10P13, RPL10P15, RPL11P1, RPL12P5, RPL13, RPL13A, RPL13AP22, RPL13AP27, RPL13P14, RPL13P5, RPL15, RPL15P11, RPL17, RPL17-C18orf32, RPL18AP12, RPL18AP14, RPL18AP4, RPL19P17, RPL19P19, RPL21P18, RPL21P25, RPL21P58, RPL21P96, RPL23AP71, RPL26P2,
RPL27, RPL27A, RPL3, RPL31P30, RPL31P36, RPL31P38, RPL31P62, RPL34P31, RPL35AP14, RPL35AP15, RPL35AP4, RPL36P20, RPL37, RPL37A, RPL37P7, RPL39, RPL39L, RPL4, RPL41, RPL5, RPL5P3, RPL6P13, RPL6P3, RPL7AP20, RPL7AP24,
RPL7AP31, RPL7AP34, RPL7AP40, RPL7AP42, RPL7AP72, RPL7AP81, RPL7L1P2, RPL7L1P22, RPL7P11, RPL7P25, RPL7P35, RPL7P48, RPL7P56, RPL7P57, RPL9P32, RPN1, RPP38, RPP38-DT, RPRD1A, RPS10P20, RPS15AP31, RPS15AP35, RPS15P1, RPS15P2, RPS16,
RPS20P23, RPS20P31, RPS24P5, RPS26P45, RPS26P46, RPS27AP6, RPS27L, RPS29P28, RPS2P31, RPS3AP10, RPS3AP24, RPS6KA6, RPS6KB1, RPS6KC1, RPS7P12, RPSAP24, RPSAP31, RPSAP36, RPTOR, RPUSD3, RPUSD4, RRAGB, RRM1, RRP15, RRP1B,
RSPO3, RSRC2, RTL3, RTN4, RUFY1, RUFY3, RUFY4, RUNDC3B, RUNX1T1, RUSC1-AS1, RUSF1, RUVBL1, RWDD4, RXRA, RXRG, RYR3, RYR3-DT, S100A4, SACK1D, SAG, SAMD11, SAMD13, SAMD4B, SAP30, SAP30-DT,
SAP30L, SAPCD2, SAR1A, SARAF, SART1, SART3, SASH1, SASS6, SATB1, SAXO5, SAXO6, SAYSD1, SBF2, SBF2-AS1, SBSPON, SCAF11, SCAF4, SCAMP1, SCAMP5, SCAND1, SCAPER, SCARB1, SCARNA1, SCFD1, SCG2,
SCG5, SCLT1, SCMH1, SCMH1-DT, SCN1B, SCN3A, SCN8A, SCO2, SCUBE2, SCYL2, SCYL3, SDCBP2, SDCCAG8, SDE2, SDHA, SDHAF3, SDHAF4, SDHAP3, SDK2, SDR39U1, SDSL, SEC13, SEC14L1, SEC14L2, SEC16A,
SEC22C, SEC23A-AS1, SEC61A1, SEC61A2, SEC62, SECISBP2, SECISBP2L, SEH1L, SELENOF, SELENOP, SELENOS, SELENOT, SEM1, SEMA3B, SEMA3E, SEMA4B, SEMA4F, SEMA5B, SEMA6A, SEMA6C, SEMA7A, SENCR, SENP1, SENP2, SENP6,
SENP8, SEPHS1, SEPTIN11, SEPTIN2, SEPTIN9, SERINC3, SERPINA7, SERPINB1, SERPINB2, SERPINB7, SERPIND1, SERPINF1, SERTAD1, SERTAD4, SESN1, SESTD1, SETD1A, SETD2, SETD3, SETD5, SETD9, SEZ6L2, SF3A1, SF3A3P1, SF3B2,
SF3B3, SFI1, SFPQ, SFR1, SFXN1, SFXN4, SGIP1, SGK1, SGMS2, SGO1, SGO2, SGPL1, SH2B3, SH3BGRL2, SH3BGRL3, SH3BP2, SH3BP5, SH3BP5-AS1, SH3D19, SH3GLB2, SH3RF1, SH3RF2, SH3YL1, SHC1, SHISAL2B,
SHLD2, SHMT2, SHOX2, SHTN1, SIAH1, SIL1, SIPA1L2, SIRAL1, SIRAL2, SIRT2, SIRT6, SIX1, SKA2, SLC11A2, SLC13A4, SLC13A5, SLC15A2, SLC15A4, SLC16A11, SLC16A12, SLC16A7, SLC16A9, SLC1A2, SLC1A3-AS1, SLC20A2,
SLC22A1, SLC22A11, SLC22A4, SLC22A5, SLC22A9, SLC23A2, SLC24A1, SLC24A5, SLC25A16, SLC25A20, SLC25A21, SLC25A38, SLC25A42, SLC25A44, SLC25A45, SLC25A5, SLC25A5-AS1, SLC25A51, SLC26A5, SLC29A1, SLC2A1, SLC2A1-DT, SLC2A11, SLC2A12, SLC2A14,
SLC2A8, SLC30A4, SLC30A5, SLC30A7, SLC33A1, SLC35A4, SLC35A5, SLC35D4, SLC35G1, SLC36A1, SLC37A1, SLC38A1, SLC38A10, SLC38A11, SLC38A2, SLC38A5, SLC38A6, SLC38A9, SLC39A10, SLC39A11, SLC39A13, SLC39A14, SLC40A1, SLC41A1, SLC41A3,
SLC43A1, SLC43A3, SLC44A1, SLC44A2, SLC44A5, SLC45A3, SLC46A1, SLC4A1, SLC4A11, SLC4A1AP, SLC4A8, SLC4A9, SLC52A3, SLC5A4-AS1, SLC6A1-AS1, SLC6A13, SLC7A1, SLC7A6OS, SLC7A8, SLC8A2, SLCO3A1, SLFNL1, SLIRPP2, SLIT2, SLU7,
SMAD1, SMAD2, SMAD4, SMAD7, SMAP2, SMARCA1, SMARCD3, SMCHD1, SMCO4, SMG1P3, SMG5, SMG6, SMG8, SMIM1, SMIM10L1, SMIM12, SMIM23, SMIM26, SMIM29, SMIM35, SMIM7, SMIM9, SMNDC1, SMO, SMPD4,
SMPDL3A, SMTNL2, SMUG1P1, SMYD5, SNAP23, SNAP47, SNAPC3, SNAPC5, SNCAIP-AS3, SNCG, SNF8, SNHG11, SNHG16, SNORA35, SNORA36B, SNORA38, SNORA51, SNORA58B, SNORA63C, SNORA66, SNORA69, SNORD105B, SNORD110, SNORD114-10, SNORD12,
SNORD18B, SNORD1B, SNORD3G, SNORD57, SNORD72, SNORD73B, SNORD83A, SNORD87, SNORD89, SNPH, SNRNP35, SNRNP40, SNRPA1-DT, SNRPF, SNRPF-DT, SNTB2, SNUPN, SNX11, SNX14, SNX19P4, SNX24, SNX25P1, SNX27, SNX3, SNX4,
SNX5, SNX6, SNX7, SNX8, SOCS1, SOD2, SON, SORBS2, SORBS3, SORCS1, SOX15, SOX2-OT, SOX21-AS1, SOX5, SP2, SPACA6, SPAG17, SPAG5, SPAG9, SPATA1, SPATA20, SPATA6, SPATS2, SPATS2L, SPCS1,
SPECC1, SPECC1L, SPECC1L-ADORA2A, SPEF1, SPEG, SPG11, SPIRE2, SPMIP4, SPMIP6, SPOP, SPOPL, SPOUT1, SPPL2B, SPRED2, SPRING1, SPRTN, SPRY1, SPRY2, SPRYD3, SPTB, SPTBN1, SPTLC1P3, SPZ1, SQLE-DT, SRA1,
SRCIN1, SRD5A3-AS1, SREBF1, SREK1, SRP19, SRPK3, SRPRA, SRR, SRRM1, SRRM2, SRRM3, SRRT, SRSF1, SRSF10, SRSF11, SRSF3, SRSF4, SRSF5, SSBP1, SSBP2, SSR3, SSR4, SSU72P1, ST18, ST3GAL1,
ST3GAL3, ST3GAL6, ST6GAL1, ST6GALNAC2, ST6GALNAC5, ST7-OT4, ST7L, ST8SIA1, ST8SIA3, STAG3L5P, STARD13, STAT6, STEAP3, STIM1, STIM1-AS1, STIP1, STK10, STK11, STK11IP, STK3, STK32A, STK32C, STK33, STK38L, STK4,
STK4-DT, STKLD1, STMN3, STMND1, STOML1, STPG1, STRA6, STRAP, STRIP1, STRN4, STUB1, STUB1-DT, STUM, STX18, STX18-AS1, STX3, STX4, STX6, STX8, STXBP1, STYXL2, SUB1, SUCLG1, SUCLG2-DT, SUGT1P1,
SUGT1P2, SULF1, SULT1A1, SULT2B1, SULT4A1, SUMO2, SUN1, SUOX, SUPT4H1, SUPT7L, SUPV3L1, SURF4, SUSD2, SVBP, SVIL, SYAP1, SYCE1L, SYCE2, SYCE3, SYCP3, SYN3, SYNE1, SYNGAP1, SYNJ1, SYNPO,
SYNPO2, SYT1, SYT12, SYT17, SYT5, SYT8, SYTL1, SYTL4, SZT2, TAAR1, TAB2, TACC1, TACR2, TADA1, TADA3, TAF12, TAF15, TAF4, TAF5L, TAF6, TAF8, TAGLN, TAMALIN, TAMM41, TANC1,
TAP2, TAPT1, TARBP2, TARDBP, TARDBPP2, TARS1, TAS2R6P, TATDN2, TBC1D1, TBC1D10B, TBC1D13, TBC1D15, TBC1D17, TBC1D2, TBC1D21, TBC1D23, TBC1D2B, TBC1D31, TBC1D32, TBCA, TBCB, TBCCD1, TBCD, TBCK, TBX18,
TBX18-AS1, TBX3, TBXA2R, TCAIM, TCEANC2, TCERG1, TCF12, TCF4, TCF7, TCF7L2, TCHP, TCOF1, TCP10L, TCP11, TCTA, TCTN1, TDH, TDO2, TDP1, TEAD1, TEFM, TEKT1, TEN1, TEN1-CDK3, TENM3,
TENT2, TENT5A, TENT5C, TENT5C-DT, TEP1, TERF1P7, TESPA1, TET2, TEX14, TEX14BP, TEX264, TEX29, TEX35, TFAP4, TFB1M, TFE3, TFF2, TFR2, TGFA, TGFBR3, TGIF1, TGM5, TGOLN2, THAP12, THAP3,
THAP4, THBS1, THOC1, THOC2, THOC6, THPO, THRA, THRAP3, THRB, THSD4, THTPA, THUMPD2, THUMPD3-AS1, TIAM1, TIGD7, TIMM10B, TINF2, TIPRL, TJAP1, TJP2, TK1, TK2, TKT, TLCD3B, TLE3,
TLE4, TLE5, TLE6, TLK2, TLN2, TLX1, TLX3, TM2D1, TM2D3, TM7SF2, TM7SF3, TM9SF1, TM9SF3, TMA16, TMBIM4, TMBIM6, TMC6, TMCC2, TMED4, TMEM101, TMEM105, TMEM106A, TMEM106C, TMEM11, TMEM114,
TMEM130, TMEM132B, TMEM135, TMEM145, TMEM161B-DT, TMEM167A, TMEM179B, TMEM181, TMEM183A, TMEM207, TMEM209, TMEM219, TMEM229B, TMEM231, TMEM232, TMEM248, TMEM248P1, TMEM253, TMEM256, TMEM259, TMEM263, TMEM271, TMEM30A-DT, TMEM38A, TMEM50B,
TMEM52, TMEM54, TMEM59, TMEM63A, TMEM63B, TMEM64, TMEM69, TMEM72, TMEM79, TMEM94, TMEM97, TMEM98, TMEM9B, TMOD3, TMPRSS11D, TMSB10, TMT1A, TMTC2, TNC, TNFAIP1, TNFRSF9, TNFSF15, TNFSF4, TNFSF8, TNIP1,
TNK2, TNNT3, TNPO1, TNPO2, TNRC6A, TNRC6B, TNRC6C, TNS2-AS1, TOGARAM1, TOM1L1, TOM1L2, TOMM34, TOP6BL, TOPBP1, TOR1A, TOR1AIP2, TOX3, TP53I11, TP53I13, TPBG, TPD52L1, TPH2, TPK1, TPM3, TPM4,
TPPP3, TPRG1, TPRKB, TPRXL, TPTE2, TRABD, TRABD2B, TRADD, TRAF1, TRAF4, TRAIP, TRAJ31, TRAM2, TRAM2-AS1, TRAPPC11, TRAPPC13, TRAPPC3, TRAPPC8, TRAPPC9, TRARG1, TRAV1-2, TRAV12-1, TRAV13-2, TRAV8-6, TRBC2,
TRBV10-2, TRBV12-3, TRBV18, TRBV25-1, TRBV30, TRBV7-6, TRDJ2, TRDMT1, TRDV2, TREX1, TRGV1, TRHDE, TRIB1, TRIM11, TRIM13, TRIM15, TRIM2, TRIM23, TRIM24, TRIM26, TRIM28, TRIM29, TRIM3, TRIM32, TRIM35,
TRIM36, TRIM39, TRIM39-RPP21, TRIM44, TRIM47, TRIM54, TRIM55, TRIM9, TRIO, TRIP10, TRMT1, TRMT11, TRMT13, TRMT2B, TRMT44, TRMT9B, TRNAU1AP, TRPA1, TRPC4, TRPC7, TRPM7, TRPV4, TRUB1, TSC1, TSC2,
TSC22D3, TSC22D4, TSEN15, TSEN34, TSFM, TSHZ3, TSKU, TSKU-AS1, TSNARE1, TSPAN19, TSPAN31, TSPAN5, TSPAN7, TSPAN9, TSPYL6, TSR1, TSTD3, TTBK1, TTBK2, TTC12, TTC19, TTC23, TTC27, TTC3, TTC3-AS1,
TTC33, TTC5, TTC7B, TTC7B-AS2, TTF2, TTI2, TTLL3, TTLL5, TTLL6, TTLL7, TUBA1B, TUBB4B, TUBD1, TUBE1, TUBG2, TUBGCP6, TUFT1, TULP4, TUSC1, TUT4, TWIST1, TXLNB, TXN2, TXNDC12, TXNDC16,
TXNDC2, TXNDC5, TXNIP, TXNL1, TYSND1, TYW3, TZMP1, U4, UACA, UBA2, UBA6, UBAC1, UBAP2L, UBB, UBC, UBD, UBE2B, UBE2D3, UBE2F, UBE2F-SCLY, UBE2J2, UBE2O, UBE2V1, UBE3B, UBE3D,
UBIAD1, UBL3, UBL7-DT, UBP1, UBQLN2, UBR7, UBTF, UBTFL6, UBXN10-AS1, UBXN11, UBXN2A, UBXN6, UCHL1, UCP2, UFC1, UFSP1, UGT8, UHRF1, UIMC1, ULK4, UMODL1, UNC13A, UNC13B, UNC13C, UNC5B,
UNC5C, UNK, UPF1, UPF3B, UPRT, UQCC4, UQCRB, UQCRFS1, URB1, URI1, USB1, USP11, USP14, USP15, USP22, USP24, USP3, USP30, USP31, USP39, USP45, USP48, USP49, USP54, USP7,
UTP14A, UTP15, UTP6, UTRN, UVSSA, UXT, UXT-AS1, VAC14, VAMP3, VANGL2, VARS1, VARS2, VAV2, VAV3, VBP1, VCL, VCP, VDAC3, VEPH1, VEZF1, VEZT, VGLL4, VHL, VIT, VLDLR-AS1,
VMA12, VN2R19P, VOPP1, VPS16, VPS18, VPS26B, VPS26C, VPS35L, VPS36, VPS37A, VPS45, VPS4B, VPS50, VPS53, VPS8, VRK2, VSIG1, VSIG10, VSIG2, VSTM2B, VTRNA1-1, VTRNA1-2, VWA8, VWDE, VWF,
WAC, WAS, WASF5P, WASHC3, WASHC4, WBP2NL, WBP4, WDCP, WDFY2, WDPCP, WDR11, WDR11-DT, WDR19, WDR20, WDR25, WDR36, WDR37, WDR43, WDR45B, WDR62, WDR7, WDR74, WDR76, WDR89, WDR90,
WEE1, WEE2-AS1, WHRN, WIF1, WIPF2, WIZ, WLS, WNT2, WNT5B, WNT7A, WNT7B, WRNIP1, WSB1, WT1, WT1-AS, WWOX, WWP2, XAB2, XDH, XIST, XKR7, XKR9, XNDC1N, XPC, XPNPEP1,
XPO5, XPO6, XPOT, XRCC4, XRN1, XTBD1, XYLB, YARS1, YBEY, YEATS2, YES1, YIF1B, YIPF3, YIPF5, YIPF6, YLPM1, YPEL2, YRDC, YTHDC2, YTHDF1, YTHDF2, YWHAE, YWHAH, YWHAQP10, YY1,
YY1AP1, Y_RNA, Z82198.1, Z82244.2, Z93403.1, Z98941.1, ZBED5, ZBTB32, ZBTB35, ZBTB4, ZC3H11A, ZC3H12C, ZC3H4, ZC3H7A, ZC3H7B, ZC3HAV1, ZCCHC12, ZCCHC2, ZCCHC24, ZCCHC9, ZDHHC1, ZDHHC13, ZDHHC16, ZDHHC18, ZDHHC1P1,
ZDHHC23, ZDHHC24, ZDHHC5, ZDHHC8, ZER1, ZFAND2B, ZFAND3, ZFAND3-DT, ZFAND4, ZFAND6, ZFAT, ZFC3H1, ZFHX2, ZFHX4, ZFP1, ZFP14, ZFP36, ZFP57, ZFP62, ZFP64, ZFP69, ZFP92, ZFR, ZFYVE16, ZFYVE9,
ZGRF1, ZKSCAN8, ZMIZ1, ZMIZ2, ZMPSTE24, ZMYM1, ZMYM5, ZMYND11, ZMYND12, ZMYND19, ZMYND8, ZNF133, ZNF142, ZNF146, ZNF155, ZNF17, ZNF181, ZNF19, ZNF202, ZNF211, ZNF217, ZNF219, ZNF224, ZNF226, ZNF227,
ZNF23, ZNF233, ZNF26, ZNF260, ZNF263, ZNF280D, ZNF283, ZNF285, ZNF292, ZNF30, ZNF322, ZNF331, ZNF335, ZNF33A, ZNF33B, ZNF34, ZNF341-AS1, ZNF345, ZNF362, ZNF382, ZNF383, ZNF384, ZNF395, ZNF398, ZNF407,
ZNF438, ZNF444, ZNF45, ZNF461, ZNF487, ZNF501, ZNF503-AS1, ZNF510, ZNF528, ZNF528-AS1, ZNF529, ZNF530, ZNF536, ZNF540, ZNF541, ZNF542P, ZNF546, ZNF548, ZNF549, ZNF550, ZNF551, ZNF555, ZNF558, ZNF561, ZNF561-AS1,
ZNF563, ZNF564, ZNF566, ZNF566-AS1, ZNF567, ZNF569, ZNF57, ZNF573, ZNF575, ZNF584, ZNF585A, ZNF585B, ZNF587B, ZNF592, ZNF593, ZNF603P, ZNF607, ZNF608, ZNF613, ZNF614, ZNF620, ZNF621, ZNF623, ZNF638, ZNF644,
ZNF654, ZNF670, ZNF670-ZNF695, ZNF678, ZNF683, ZNF689, ZNF697, ZNF704, ZNF71, ZNF737, ZNF75A, ZNF76, ZNF767P, ZNF768, ZNF778, ZNF783, ZNF786, ZNF787, ZNF790, ZNF790-AS1, ZNF800, ZNF862, ZNF875, ZNF879, ZNRF3-AS1,
ZNRF4, ZRANB2-DT, ZSCAN16, ZSCAN5A, ZSWIM2, ZSWIM4, ZSWIM6, ZSWIM8, ZZZ3
